Organism: Saccharomyces cerevisiae
Source: YeastEnrichr library GO Biological Process 2018
Set type: genes annotated to a Gene Ontology biological process

Genes (26):
- ALE1 (lysophospholipid acyltransferase)
- AYR1 (acylglycerone-phosphate reductase)
- CDS1 (phosphatidate cytidylyltransferase)
- CHO1 (CDP-diacylglycerol-serine O-phosphatidyltransferase)
- CHO2 (phosphatidylethanolamine N-methyltransferase)
- CKI1 (bifunctional choline kinase/ethanolamine kinase CKI1)
- CMD1 (calmodulin)
- CPT1 (diacylglycerol cholinephosphotransferase)
- CRD1 (cardiolipin synthase)
- DGK1 (diacylglycerol kinase)
- ECT1 (ethanolamine-phosphate cytidylyltransferase)
- EKI1 (bifunctional choline kinase/ethanolamine kinase EKI1)
- EPT1 (bifunctional diacylglycerol cholinephosphotransferase/ethanolaminephosphotransferase)
- GPC1 (glycerophosphocholine acyltransferase)
- ICT1 (lysophosphatidic acid acyltransferase ICT1)
- KAP95 (karyopherin beta)
- OPI3 (bifunctional phosphatidyl-N-methylethanolamine N-methyltransferase/phosphatidyl-N-dimethylethanolamine N-methyltransferase)
- PCT1 (choline-phosphate cytidylyltransferase)
- PIS1 (CDP-diacylglycerol--inositol 3-phosphatidyltransferase)
- PSD1 (phosphatidylserine decarboxylase 1)
- PSD2 (phosphatidylserine decarboxylase 2)
- SAH1 (adenosylhomocysteinase)
- SLC1 (1-acylglycerol-3-phosphate O-acyltransferase SLC1)
- VAC14 (Vac14p)
- VPS30 (beclin 1)
- YKR070W (uncharacterized protein)

Gene set: glycerophospholipid biosynthetic process (GO:0046474)
